Organism: Aspergillus nidulans FGSC A4
Source: Gene Ontology annotations
Aspect: molecular function
Evidence codes: IBA biological aspect of ancestor; IEA electronic annotation; ISS sequence or structural similarity

Genes annotated directly (1):
- cysD: enables, IBA; IEA; ISS

GO term: O-acetylhomoserine sulfhydrylase activity
Catalysis of the reaction: O-acetyl-L-homoserine + hydrogen sulfide = homocysteine + acetate.
Identifier: GO:0051009
Synonyms: homocysteine synthase
Parent terms: is a O-acetylhomoserine aminocarboxypropyltransferase activity; is a carbon-oxygen lyase activity
